Set: Reston ebolavirus small secreted glycoprotein (gene: GP)
Species: Homo sapiens
Database: Enrichr library Virus-Host PPI P-HIPSTer 2020
Set type: human proteins that interact, or are predicted to interact, with a virus or viral protein
Resource: http://phipster.org/

Genes (24):
APP, CD4, CD7, CD8A, CD8B, CTLA4, CTNNB1, IGSF3, IGSF6, MPZL3, MXRA8, SFN, SIRPB2, SMAD3, TRGV3, VCAM1, VPREB3, VSTM4, YWHAB, YWHAE, YWHAG, YWHAH, YWHAQ, YWHAZ
